chondrocalcinosis
Xenopus laevis, Alliance of Genome Resources disease annotations

An arthritis that has material basis in the accumulation of salt crystals located in joint.

Identifier: DOID:1156
Synonyms: Calcium Pyrophosphate Deposition Disease; Calcium Pyrophosphate Dihydrate Deposition; chondrocalcinoses; pseudogout
Parent terms: is a arthritis; is a Crystal Arthropathies
Evidence codes: IEA electronic annotation

Associated genes (1):
- ankh.S (ANKH inorganic pyrophosphate transport regulator S homeolog): implicated via orthology, IEA based on ANKH (Hsa)
